Set: GPR82 IDG GPCR ARCHS4 coexpression
Species: Homo sapiens
Database: Enrichr library ARCHS4 IDG Coexp
Set type: genes whose expression correlates most with the named gene across public RNA-seq samples
Resource: http://amp.pharm.mssm.edu/archs4

Genes (299):
SPATA6L, RP3-499B10.3, ABHD1, C1orf167, SLC25A16, MED15P9, MCF2L2, RP5-1000K24.2, RPS6KA5, RP11-339B9.1, ZIK1P1, SLC9A4, HCAR1, MKRN9P, LYPD5, MPV17L, ZNF333, OR7D2, CFAP97D1, CCDC122, NMNAT1, PCDHA4, P2RX5-TAX1BP3, GALR1, KIN,
CHST6, YIPF4, ACBD7, TRIM72, FER1L5, CEACAM22P, ZNF273, ZNF347, RP11-484L7.2, SSTR2, RP11-804M7.1, RNF19BPY, MAS1, ZNF70, GFOD2, IL12RB1, EFCAB11, CTC-281F24.3, CTB-134H23.3, HELB, NUBPL, DISP2, RP11-648O15.1, LRRD1, GTF2IP7,
PCDHGA8, PCDHGA6, RP11-286N22.8, AP006285.2, PCDHA10, VPS53, LRRC74BNL, AC110926.4, ZNF788P, C4orf36, ZBTB20, LRTOMT, RP11-229P13.2, POLN, MORC4, USHBP1, AP005901.1, CEP112, NEK5, SGK3, NOS2P3, TMPRSS11BNL, AGO3, ZNF556, CCDC83,
CFAP74, CCDC38, ZNF26, CCDC144CP, USP8, CHRNA7, ZNF675, AP006285.1, OLA1P3, HERC2P8, ZNF829, TMEM212, ZNF716, DHODH, ZNF268, LRRC74B, BCAS4, AC006509.7, ZNF785, CTC-543D15.1, HYKK, GTF2IRD2, PBOV1, CA5A, ZNF382,
CCNB3P1, ASTN2, TOGARAM2, GNRHR2, AP4S1, CATSPERG, C2orf81, SRGAP1, SENP7, RP11-77H9.1, AC013470.8, DRAXIN, RP11-2I17.1, SLC60A2, EIF3EP2, FAM153CP, BNIP3P28, TMEM192, HNRNPA1P54, F2RL3, ZNF891, RP11-566K19.12, ZNF726, ZNF674, LYRM4,
CENPK, RP1-34L19.1, ANKRD36B, MANSC1, USP9YP3, SPIRE2, SH2D6, GYG2P1, ADAMTS4, ZNF419, AL354828.2, ZNF791, RPL29P25, RP11-400G3.3, ABRAXAS1, XPNPEP3, ATP1A4, AC073065.3, MOGAT3, SLC36A2, C2CD3, CRYBB2P1, ZBTB25, RP4-738P11.4, NPFFR1,
CYSLTR1, AC012454.4, OPRM1, LRRC36, RP11-153M7.3, ZNF99, ZNF320, MTND4P30, PGBD4, TMEM105, APOOL, ZBTB8A, KIR3DX1, C2orf92, AC016712.1, PRSS40A, ZNF283, ZNF225, FTO, ZNF793, MGAT4C, SPDYE14, TMEM68, MPLKIP, MRPS17P1,
TMEM213, ADAMTSL3, KB-1980E6.2, PEX26, PCDH11Y, LRMDA, C5AR2, TMCC3, METTL2B, ZNF665, RP11-570L14.1, ZBTB8B, GEMIN6, ZNF562, TSLIG3C, NUGGC, IZUMO2, BLOC1S6, AP1S3, ZNF713, EPB41L4A, AC000367.1, CYP46A1, RPP14, RILPL1,
SLC26A8, LRRC57, RP11-586D19.1, SLC27A5, NPHP3, ZNF969P, SH2D3A, SPINK9, MSH5, SEPTIN7P2, FAM221A, XIAP, ZNF774, CTD-2521M24.4, SCRG1, PRKAB1, SLC35E3, AMD1P4, ZNF506, ASB18, CCT7P1, FUT2, XKR9, DZANK1, PRR19,
DOCK8-AS1, RP11-111M22.2, TMEM266, KPNA5, KAT7, OR7E94P, PAAF1, RP11-270M14.1, WDPCP, FBXL18, TSPAN10, ZNF8, HERC2P5, AC156455.2, SPACA6, RAD51D, ZNF90P1, TRIM73, GRM6, ZNF554, MGC2752, RP11-307A17.2, MYLK3, RP11-231P20.2, ZDHHC24,
CNKSR3, PCDHB1, ZC3H8, ZNF527, RP11-266L9.1, GABPB2, NPM1P11, PPP5D1P, MORN3, PLA2G4C, CRPPA, TVP23C, ZNF383, GSG1, ORC6, SLFN12L, NEK8, TMEM116, AC005281.1, PACRGL, ZNF445, METTL21A, CHST12, PKD1L2, TLCD2,
ORC4, ZKSCAN3, NAP1L6P, SLC25A45, MDS2, ZNF766, KCNG4, FAM177A1, ZNF470, ALG14, AC073464.11, TBC1D8B, CMB9-22P13.1, PDE4C, AGMAT, AC092933.4, RP11-1016B18.1, ZNF396, ADGRD2, CHRNB4, ZFP14, YWHAQP5, ZNF397, TPTE2P2
